Organism: Homo sapiens
Source: miEAA, NPInter precursor

microRNAs (2):
- hsa-mir-196a-2
- hsa-mir-98

microRNA set: TMX2
